glycine transport
Danio rerio, Gene Ontology annotations

The directed movement of glycine, aminoethanoic acid, into, out of or within a cell, or between cells, by means of some agent such as a transporter or pore.

Identifier: GO:0015816
Parent terms: is a neutral amino acid transport; is a carboxylic acid transport; is a nitrogen compound transport
Child terms with annotated genes: glycine import across plasma membrane (2); glycine import into mitochondrion (2)
Aspect: biological process
Evidence codes: IBA biological aspect of ancestor; IEA electronic annotation

Genes annotated directly (4):
- slc6a17 (solute carrier family 6 member 17): involved in, IBA
- slc38a5a (solute carrier family 38 member 5a): involved in, IBA
- slc38a2 (solute carrier family 38 member 2): involved in, IEA
- si:dkey-126h10.1 (si:dkey-126h10.1): involved in, IEA

Further genes annotated to more specific terms (4):
si:ch211-283g2.1, slc25a38a, slc25a38b, slc6a14
